Rhodovulum adriaticum: curated Gene Ontology annotations
Source: UniProt-GOA
Evidence codes: IDA direct assay

periplasmic space (cellular component, GO:0042597)
- P86320 (Cytochrome c2): located in, IDA PMID:20697695
